Organism: Homo sapiens
Source: Harmonizome dataset CTD Gene-Disease Associations
Set type: disease
Association: gene-disease associations by manual literature curation
Measurement: association by literature curation

Genes (21):
- ALB (albumin)
- IL6 (interleukin 6)
- SLC22A7 (solute carrier family 22 member 7)
- TNF (tumor necrosis factor)
- IL4 (interleukin 4)
- CXCL2 (C-X-C motif chemokine ligand 2)
- IL1B (interleukin 1 beta)
- ICAM1 (intercellular adhesion molecule 1)
- NOS2 (nitric oxide synthase 2)
- ABCB1 (ATP binding cassette subfamily B member 1)
- IFNG (interferon gamma)
- MPO (myeloperoxidase)
- CXCL8 (C-X-C motif chemokine ligand 8)
- CASP3 (caspase 3)
- CYP2C9 (cytochrome P450 family 2 subfamily C member 9)
- PTGS2 (prostaglandin-endoperoxide synthase 2)
- SLC22A6 (solute carrier family 22 member 6)
- IL10 (interleukin 10)
- CYP3A4 (cytochrome P450 family 3 subfamily A member 4)
- IL1A (interleukin 1 alpha)
- DDIT3 (DNA damage inducible transcript 3)

Gene set: Meningitis, Aseptic
Link: http://ctdbase.org/detail.go?type=disease&acc=MESH:D008582
